GO term: 3-oxo-5-alpha-steroid 4-dehydrogenase activity
Species: Nakaseomyces glabratus CBS 138
Database: Gene Ontology annotations
Description: Catalysis of the reaction: a 3-oxo-5-alpha-steroid + acceptor = a 3-oxo-delta(4)-steroid + reduced acceptor.
Identifier: GO:0003865
Parent terms: is a steroid dehydrogenase activity, acting on the CH-CH group of donors
Aspect: molecular function
Evidence codes: IEA electronic annotation

Genes annotated directly (1):
- CAGL0L00693g: enables, IEA
